Organism: Homo sapiens
Source: Probes & Drugs

Targets (6):
- AR (androgen receptor): biochemical pActivity 8.52
- ESR1 (estrogen receptor 1): biochemical pActivity 5.92
- GABRA1 (gamma-aminobutyric acid type A receptor subunit alpha1): biochemical pActivity 5.67
- OPRM1 (opioid receptor mu 1): biochemical pActivity 4.83
- PGR (progesterone receptor): binding agent, activator, agonist; biochemical pActivity 8.52; drug target
- SLC6A4 (solute carrier family 6 member 4): biochemical pActivity 5.34

Compound: GESTODENE
